# SK-GT-4

Organism: Homo sapiens
Source: Harmonizome dataset COSMIC Cell Line Gene CNV Profiles
Set type: cell line
Association: gene-cell line associations by copy number variation of gene across cell lines
Measurement: copy number variation by microarray

High copy number (57):
- LINC00871 (long independently transcribed non-coding RNA 871)
- RPL10L (ribosomal protein L10 like)
- TRAPPC6B (trafficking protein particle complex subunit 6B)
- MIA2 (MIA SH3 domain ER export factor 2)
- SEC23A (SEC23 homolog A, COPII component)
- EGLN3 (egl-9 family hypoxia inducible factor 3)
- GEMIN2 (gem nuclear organelle associated protein 2)
- CFL2 (cofilin 2)
- PNN (pinin, desmosome associated protein)
- SNX6 (sorting nexin 6)
- HECTD1 (HECT domain E3 ubiquitin protein ligase 1)
- SPTSSA (serine palmitoyltransferase small subunit A)
- LINC00639 (long independently transcribed non-coding RNA 639)
- FAM177A1 (family with sequence similarity 177 member A1)
- BAZ1A (bromodomain adjacent to zinc finger domain 1A)
- EAPP (E2F associated phosphoprotein)
- IGBP1P1 (IGBP1 pseudogene 1)
- SRP54 (signal recognition particle 54)
- PSMA6 (proteasome 20S subunit alpha 6)
- PPP2R3C (protein phosphatase 2 regulatory subunit B''gamma)
- SSTR1 (somatostatin receptor 1)
- PRORP (protein only RNase P catalytic subunit)
- CLEC14A (C-type lectin domain containing 14A)
- HEATR5A (HEAT repeat containing 5A)
- GPR33 (G protein-coupled receptor 33)
- MIR4503 (microRNA 4503)
- FOXA1 (forkhead box A1)
- AKAP6 (A-kinase anchoring protein 6)
- NFKBIA (NFKB inhibitor alpha)
- DTD2 (D-aminoacyl-tRNA deacylase 2)
- LINC00609 (long independently transcribed non-coding RNA 609)
- INSM2 (INSM transcriptional repressor 2)
- NUBPL (NUBP iron-sulfur cluster assembly factor, mitochondrial)
- ARHGAP5 (Rho GTPase activating protein 5)
- BRMS1L (BRMS1 like transcriptional repressor)
- ARHGAP5-AS1 (ARHGAP5 antisense RNA 1 (head to head))
- PTCSC3 (papillary thyroid carcinoma susceptibility candidate 3)
- TTC6 (tetratricopeptide repeat domain 6)
- RALGAPA1 (Ral GTPase activating protein catalytic subunit alpha 1)
- NKX2-1 (NK2 homeobox 1)
- PAX9 (paired box 9)
- MIPOL1 (mirror-image polydactyly 1)
- NKX2-8 (NK2 homeobox 8)
- SLC25A21-AS1 (SLC25A21 antisense RNA 1)
- MBIP (MAP3K12 binding inhibitory protein 1)
- SFTA3 (surfactant associated 3)
- SLC25A21 (solute carrier family 25 member 21)
- DPPA3 (developmental pluripotency associated 3)
- JRKL-AS1 (JRKL antisense RNA 1)
- JRKL (JRK like)
- MIR1260B (microRNA 1260b)
- CCDC82 (coiled-coil domain containing 82)
- MAML2 (mastermind like transcriptional coactivator 2)
- MDGA2 (MAM domain containing glycosylphosphatidylinositol anchor 2)
- FBXO33 (F-box protein 33)
- LOC100288846
- NPAS3 (neuronal PAS domain protein 3)

Low copy number (28):
RUNX1-IT1, RUNX1, RPA4, OR52N5, MIR491, SNORA30, FOCAD, HACD4, DMD, IFNB1, IFNW1, IFNA21, IFNA4, IFNA17, IFNA16, IFNA10, IFNA7, IFNA14, IFNA22P, IFNA5, KLHL9, IFNA6, IFNA13, IFNA2, OR52N1,
IFNA8, IFNA1, IFNE
